pro-B-lymphocyte_cell_line
Homo sapiens, Enrichr library Jensen TISSUES

Set type: genes or proteins expressed in a tissue or cell type
Resource: http://tissues.jensenlab.org/

Genes (12):
BANF1, CSF3R, EPOR, FCAMR, HLF, IL3, IL7, PAXX, STAT5A, STAT5B, TCF3, TLE6
